abnormal dissolution of RNA condensate
Caenorhabditis elegans, WormBase phenotype annotations

An abnormal dissolution of an RNA condensate within a cell or cellular compartment compared to control.

Identifier: WBPhenotype:0002666
Parent terms: is a RNA condensate variant

Genes whose perturbation gives this phenotype (1):
- puf-5 (Pumilio domain-containing protein 5): (RNAi) WBPaper00065975
